abnormal septum
Schizosaccharomyces pombe, PomBase single-locus phenotype annotations

A physical cellular phenotype in which the position or morphology of all or part of the septum is abnormal.

Identifier: FYPO:0004292
Synonyms: abnormal septum physical object quality
Parent terms: is a abnormal subcellular component
Child terms with annotated genes: abnormal septum during vegetative growth (159); mislocalized septum (70)

Genes whose perturbation gives this phenotype (1):
- smi1 (beta-glucan synthase adaptor protein Smi1): smi1+ (wild_type, Knockdown, microscopy) PMID:34910579

Further genes annotated to more specific terms (159):
acp1, acp2, act1, adf1, ags1, ain1, alg6, alp11, alp14, amo1, arc1, ark1, arp2, art1, ase1, asp1, atb2, avt3, bgs1, bgs3, bgs4, cbf11, cdc12, cdc15, cdc16,
cdc3, cdc4, cdr2, clc1, clp1, cnb1, crm1, csc1, ctu1, cut6, cut9, cwf15, cwg2, did4, dre4, duc1, efm2, efr3, elp4, erg25, exg2, fab1, fas2, fim1, fkh2,
fta4, gef1, gef2, ghs2, gpi1, grn1, gtb1, hif2, hos2, imp2, its3, kap109, kap95, kgd1, kin1, klp5, lkh1, lsg1, lsk1, mal3, med18, med31, med8, meu29, mgr2,
mid1, mpg1, mrp1, mss116, mto1, mto2, myo1, myo2, myp2, mzt1, nda3, noc3, nod1, nup146, nup189, nup211, ogm1, ogm4, opy1, par1, pch1, pik3, pkd2, plo1, pmk1,
pmp1, pmr1, pog1, pom1, ppa2, ppb1, ppc89, ptc1, pxa1, pxl1, rga2, rga7, rho1, rho2, ria1, rlc1, rng10, rng2, rng8, rng9, rpl3702, rpn12, rsc58, rsp1, rtn1,
sbg1, scd1, scw1, sds23, sec3, sid1, sin1, skb15, SPOM_SPAC607.02C, SPOM_SPBC3H7.05C, spt8, sst4, sst6, stt4, swc2, swr1, tbf1, tea1, tea2, tea3, tea4, tip1, tor1, tts1, twf1,
ubc11, vps25, vps32, vps4, vps71, wip1, ync13, yop1, ypa2
